GO term: nucleoplasm (part 2 of 2)
Species: Mus musculus
Database: Gene Ontology annotations
Description: That part of the nuclear content other than the chromosomes or the nucleolus.
Identifier: GO:0005654
Parent terms: is a cellular anatomical structure; part of nuclear lumen
Child terms with annotated genes: histone deacetylase complex (85); nuclear pre-replicative complex (2); transcription elongation factor complex (54); nuclear body (1000); DNA replication preinitiation complex (13); histone methyltransferase complex (77); nuclear DNA-directed RNA polymerase complex (75); nucleoplasmic periphery of the nuclear pore complex (2)
Aspect: cellular component
Further genes annotated only to more specific terms: 417
Evidence codes: IBA biological aspect of ancestor; IC inferred by curator; IDA direct assay; IEA electronic annotation; ISO sequence orthology; ISS sequence or structural similarity; NAS non-traceable author statement; TAS traceable author statement

Genes annotated directly: located in, IEA; ISO, continued:
Pttg1ip, Pum1, Purb, Pus1, Pwwp2a, Pwwp3a, Pycard, Pym1, Qki, Qsox2, Rac1, Racgap1, Rack1, Rad1, Rad17, Rad51c, Rad54l, Rad9a, Rae1, Rai1, Rai14, Ralbp1, Raly, Ralyl, Ran,
Ranbp2, Rapgef5, Rassf2, Rbak, Rbbp8, Rbbp9, Rbis, Rbm14, Rbm15, Rbm15b, Rbm17, Rbm18, Rbm22, Rbm24, Rbm45, Rbm5, Rbpms, Rcc1, Rchy1, Rcor1, Rdh14, Recql, Recql5, Relb, Rere,
Rest, Rexo1, Rexo4, Rfc2, Rfc3, Rfc4, Rfwd3, Rfx1, Rfx3, Rfx5, Rfxank, Rgcc, Rgs10, Rgs12, Rif1, Rimoc1, Riox2, Rit2, Rita1, Rlim, Rmi1, Rmnd5a, Rmp64, Rnaseh2a, Rnf14,
Rnf20, Rnf208, Rnf34, Rnf38, Rnf40, Rnf8, Rnpc3, Rp9, Rpain, Rpl23, Rpl27, Rpp25, Rprd1a, Rprd1b, Rraga, Rragc, Rragd, Rrm2, Rrm2b, Rrp1b, Rrp8, Rsf1, Rtcb, Rtel1, Rtf2,
Rtraf, Ruvbl1, Ruvbl2, Rxrb, S100a11, S100a4, S100b, Safb, Safb2, Sall4, Samhd1, Samsn1, Sap30bp, Sap30l, Sapcd2, Sart1, Sbds, Scaf11, Scaf8, Scai, Scel, Scrib, Scrn2, Sdcbp, Sdcbp2,
Sec13, Sec14l2, Secisbp2, Senp1, Senp3, Senp7, Sergef, Serpinb13, Sertad2, Sertad4, Sesn1, Set, Setd1b, Setd5, Setd6, Sf1, Sf3a1, Sf3b3, Sf3b5, Sf3b6, Sfmbt1, Sfpq, Sgf29, Sgk2, Sgo1,
Sgpp1, Sgta, Sh3bgrl2, Sh3bp5, Sh3rf3, Shfl, Shld2, Siah2, Sim2, Sirt2, Sirt7, Siva1, Six5, Skap2, Skic3, Skic8, Skil, Skp2, Slbp, Slc34a2, Slc4a1ap, Sltm, Slu7, Slx4, Smad5,
Smad6, Smarca1, Smarcad1, Smarcal1, Smc2, Smc6, Smchd1, Smcr8, Smg1, Smndc1, Smox, Smtn, Snai2, Snapc1, Snapc2, Snapc3, Snapc5, Snf8, Snip1, Snrnp200, Snrnp25, Snrnp70, Snrpa, Snrpa1, Snrpb,
Snrpc, Snrpd3, Snupn, Socs1, Sod1, Sox11, Sox12, Sox13, Sox30, Sox4, Sox8, Sp3, Sp6, Spag7, Spata24, Spata4, Spc24, Sphk2, Spmip6, Spred1, Sprtn, Spty2d1, Srsf2, Srsf3, Srsf5,
Srsf7, Srsf9, Ssbp2, Ssrp1, St7, Stac3, Stambp, Stau2, Steep1, Stk11, Stk17b, Stk35, Stk39, Stk4, Stk40, Stn1, Stox1, Strada, Stradb, Stub1, Sub1, Sufu, Supt7l, Sv2c, Syap1,
Sycp2l, Sympk, Tada1, Tada3, Taf10, Taf11, Taf13, Taf3, Taf6, Taok2, Tarbp2, Tasl, Tatdn1, Tbk1, Tbpl1, Tbrg1, Tbx3, Tcea2, Tceal1, Tceal7, Tcerg1, Tcf21, Tcf4, Tdg, Tdp2,
Tdrd3, Tent4a, Tent5c, Tert, Tesk2, Tex10, Tfap2c, Tfcp2, Tfpt, Tgif1, Tgif2, Thap1, Thap4, Thap7, Thoc3, Thoc6, Thyn1, Tia1, Tiam2, Ticrr, Timeless, Timm50, Timmdc1, Tkt, Tle3,
Tle4, Tlk1, Tlk2, Tlx3, Tma16, Tmem201, Tmem250, Tmem94, Tmem98, Tnip2, Tnpo1, Top1, Top2b, Topbp1, Topors, Tox3, Tprg1, Tpx2, Traf4, Trappc12, Trerf1, Trim11, Trim24, Trim26, Trim41,
Trim65, Trim8, Trip4, Trmt6, Trp53bp1, Trp63, Trp73, Tsen2, Tsn, Tsnax, Tspan2, Tspan5, Tspyl1, Ttc5, Ttll12, Tulp3, Txk, Txnl4a, Txnl4b, Txnrd1, U2af1, U2surp, Uba1, Uba6, Ubash3a,
Ubd, Ube2e1, Ube2m, Ube2n, Ube2o, Ube2v2, Ube2z, Ubl4a, Ublcp1, Ubn1, Ubn2, Ubqln1, Ubqln4, Ubr4, Uhmk1, Uhrf2, Upf1, Upp1, Uprt, Uri1, Urod, Usf1, Usf2, Usp1, Usp10,
Usp11, Usp15, Usp3, Usp39, Usp4, Usp45, Uvssa, Vcp, Vdr, Vezf1, Vps37a, Vps37c, Vrk1, Vrk3, Vwce, Wac, Wapl, Washc4, Wbp2, Wbp4, Wdhd1, Wdr13, Wdr18, Wdr26, Wdr3,
Wdr33, Wdr55, Wdr5b, Wdr77, Wee2, Wwox, Xab2, Xiap, Xpa, Xpo1, Xpo5, Xpo6, Xrcc1, Xrcc3, Xrcc5, Xrn2, Xrra1, Yaf2, Yod1, Zbed4, Zbed6, Zbtb10, Zbtb11, Zbtb4, Zbtb48,
Zbtb7b, Zc3h12a, Zc3hc1, Zcchc9, Zeb1, Zfp112, Zfp12, Zfp143, Zfp148, Zfp207, Zfp212, Zfp219, Zfp24, Zfp260, Zfp281, Zfp322a, Zfp335, Zfp346, Zfp354a, Zfp354c, Zfp366, Zfp367, Zfp383, Zfp395, Zfp410,
Zfp422, Zfp46, Zfp462, Zfp488, Zfp593, Zfp606, Zfp609, Zfp622, Zfp629, Zfp639, Zfp653, Zfp655, Zfp672, Zfp687, Zfp692, Zfp771, Zfp830, Zfp91, Zfp94, Zhx1, Zhx2, Zhx3, Zic1, Zic3, Zkscan14,
Zmat5, Zmym2, Zmynd11, Zranb1, Zranb2, Zranb3, Zscan26, Zup1

Genes annotated directly: located in, TAS; IEA; ISO (236):
Six2 Dpf2 Sap30 Per1 Sox9 Ung Rbx1 Ncoa2 Srebf2 Psma1 Pou3f3 Arnt2 Hira Six1 H2ax Ddit3 Psmb6 Mafk Gps2 Rxra Rarb Pdx1 Nfe2l2 Phc1 Nfyc
Foxo3 Atm Zfp521 Sumo3 Med10 Nr3c1 Polr2e Nfatc2 Hoxc11 Rbbp7 Gsc Yy1 Cbx6 H2bc12 H2bc14 Sin3a Creb3l2 Smarce1 Rpa1 Cbx4 Dpf3 Mybl2 Cebpb Med15 Rara
Mbd3 Psmb2 Chd3 Psmb1 Med1 Nfyb Rbl2 Nfya Clock Elk1 Suz12 Gata3 Prkaa2 Med13 Smarcc2 Cdk1 Hoxd1 Med6 Ring1 Cdk5 Cdk4 Smad4 Srebf1 Rpa2 Brca1
Rbbp4 Hnf4a Polr2g Cdk5r1 Kat5 Cbx2 Psma6 Thrap3 Cebpg Smarcc1 Notch3 Psmb5 Trp53 Gsk3b Smarcd1 Dnmt3a Smc3 Hoxa3 Tal1 Atf3 Smad7 Prdm8 Ccna2 Psmb4 Tbp
Ppargc1b Hoxa11 Zfp423 Pbx1 Aurkb Smad2 Gata2 Psma4 Ep300 Actl6a Klf5 Hdac1 Cbx5 Cebpa Rbpj Satb2 Stag1 Polr2d Hoxb1 Nkx2-5 Srf Mtf1 Myod1 Polr2i Stat6
Mlh1 Kdm5b Rarg Klf15 Yap1 Runx3 Phc3 Polr2f Dgcr8 Brca2 Nr2c1 Sox10 Wwtr1 Ezh2 Snai1 Med19 Pou3f1 Stag3 Tead2 Smc1b Neil3 Nr5a1 Rbl1 Med4 Rbbp5
Mphosph8 E2f1 Dnmt1 Mesp1 E2f4 Uhrf1 Hes1 Fli1 Rnf2 Notch2 Polr1e Ccnd1 Med29 Spi1 Terf2 Hoxb3 Taf1c Smad3 Hoxd3 Cebpe Maff Myb Gata6 Rad21 Zfpm2
Bcl11a Stat5a Syce2 Onecut1 Smarcd2 Ss18l1 H2bc3 E2f5 Atf5 Smarcd3 Mtrex H2bc18 Polr1c Trib3 Men1 Hdac4 Batf Rb1 H2bc26 Kat2b Creb1 Brwd1 Jun Kmt2a T
Chd4 Pou2f2 Cdk2 Id4 Ppargc1a Cry1 Psmb7 Wdr5 H2bc21 Smarca5 Gli2 Atf4 Egr1 Tead4 Med27 Polr2b Irf4 Smarca4 Cbx8 Pax6 Hnf1b H2bc9 Meis1 Ehmt2 Foxo1
Tet2 Mutyh Eed Atf7ip Smarcb1 Smad1 Dpy30 Atn1 Satb1 Tfec Hdac3

Genes annotated directly: located in, IEA (67):
Ankrd28, Brms1, Camkk2, Cbll1, Chtop, Cwf19l1, Ddx19a, Derpc, Eloa, Esf1, H2bw2, Imp4, Kat6a, Krt8, Las1l, Lrpprc, Luc7l2, Mcl1, Mdn1, Myo1c, Nop56, Nudt16l2, Nup153, Nup210l, Nxf2,
Nxf7, Phf13, Phf20l1, Polr3f, Pou3f4, Ppig, Prpf19, Rangap1, Raver1, Rbm26, Rbm27, Rbmx2, Riox1, Rtf1, Scnm1, Srp19, Suds3, Suv39h1, Syncrip, Syne2, Thoc1, Tsga8, Ttc4, Zcrb1, Zfp108,
Zfp109, Zfp111, Zfp114, Zfp157, Zfp180, Zfp235, Zfp266, Zfp28, Zfp30, Zfp451, Zfp582, Zfp623, Zfp712, Zfp735, Zkscan7, Zscan4b, Zscan4e

Genes annotated directly: located in, TAS; IEA (47):
- Acd (adrenocortical dysplasia)
- Bcl11b (B cell leukemia/lymphoma 11B)
- Zscan4f (zinc finger and SCAN domain containing 4F)
- Rag2 (recombination activating gene 2)
- Helz2 (helicase with zinc finger 2, transcriptional coactivator)
- H2bc22 (H2B clustered histone 22)
- Cdk11b (cyclin dependent kinase 11B)
- Hey2 (hairy/enhancer-of-split related with YRPW motif 2)
- Lhx3 (LIM homeobox protein 3)
- Med21 (mediator complex subunit 21)
- Notch4 (notch 4)
- H2bl1 (H2B.L histone variant 1)
- Lef1 (lymphoid enhancer binding factor 1)
- Med9 (mediator complex subunit 9)
- Rpa3 (replication protein A3)
- Polr2h (polymerase (RNA) II (DNA directed) polypeptide H)
- Nr2e1 (nuclear receptor subfamily 2, group E, member 1)
- Lhx4 (LIM homeobox protein 4)
- Polr2k (polymerase (RNA) II (DNA directed) polypeptide K)
- Med16 (mediator complex subunit 16)
- Camkk1 (calcium/calmodulin-dependent protein kinase kinase 1, alpha)
- Kmt2d (lysine (K)-specific methyltransferase 2D)
- Trim33 (tripartite motif-containing 33)
- Bcl7c (B cell CLL/lymphoma 7C)
- Zscan4d (zinc finger and SCAN domain containing 4D)
- Hey1 (hairy/enhancer-of-split related with YRPW motif 1)
- Tbl1xr1 (Tbl1x/y related 1)
- Rag1 (recombination activating 1)
- Bcl7a (B cell CLL/lymphoma 7A)
- Kdm5a (lysine demethylase 5A)
- Npas4 (neuronal PAS domain protein 4)
- Terf1 (telomeric repeat binding factor 1)
- Heyl (hairy/enhancer-of-split related with YRPW motif-like)
- Med26 (mediator complex subunit 26)
- Kdm6b (KDM1 lysine (K)-specific demethylase 6B)
- Psmb8 (proteasome (prosome, macropain) subunit, beta type 8 (large multifunctional peptidase 7))
- Baz2a (bromodomain adjacent to zinc finger domain, 2A)
- Med7 (mediator complex subunit 7)
- H2bc1 (H2B clustered histone 1)
- Bcl7b (B cell CLL/lymphoma 7B)
- Tab2 (TGF-beta activated kinase 1/MAP3K7 binding protein 2)
- Sall1 (spalt like transcription factor 1)
- Zscan4c (zinc finger and SCAN domain containing 4C)
- H2bc27 (H2B clustered histone 27)
- Polr1h (RNA polymerase I subunit H)
- Egr3 (early growth response 3)
- Top3a (topoisomerase (DNA) III alpha)

Genes annotated directly: located in, TAS (166):
Actb, Actl6b, Adnp, Adnp2, Aicda, Alx3, Bhlhe22, Bhlhe40, Bmi1, Calm1, Cbfb, Ccnc, Cdk8, Cebpd, Creb3l3, Cry2, Csnk1e, Csrp1, Ctnnb1, Dbp, Dido1, Dlx5, Dmc1, Dmrt1, Dnmt3c,
Dnmt3l, Dpf1, Dppa3, Dppa4, Ebf1, Ebf2, Emx2, Eomes, Fabp4, Fam120b, Fbxl3, Fkbp6, Foxf1, Foxg1, Foxh1, Foxo4, Foxo6, Gata4, Gbx2, Gfi1, H1f8, Hand2, Hes5, Hes7, Hoxa1,
Hspa2, Ifng, Irx1, Irx2, Isl1, Kat2a, Kdm6a, Klf13, Ldb1, Lhx2, Mael, Maf, Mafb, Mapk11, Mapk12, Mapk13, Mapk14, Mecom, Med11, Med12, Med13l, Med17, Med18, Med20, Med22,
Med23, Med24, Med30, Med31, Med8, Mesp2, Mettl23, Mitf, Msgn1, Msh4, Msh5, Msx2, Myocd, Nbea, Ncoa4, Nfe2, Nkx3-2, Notch1, Noto, Nr1d1, Nr4a2, Osr1, Pagr1a, Paxip1, Per3,
Perm1, Pknox1, Plac8, Plk2, Polr1a, Polr1b, Polr1d, Polr2j, Prkab2, Prkaca, Prkag1, Prkag2, Prkag3, Prm2, Psma2, Psma3, Psma5, Psma7, Psma8, Psmb10, Psmb11, Psmb3, Psmb9, Ptf1a, Ptgds,
Rad51, Rec8, Ripply2, Rora, Rorc, Rps27a, Shh, Skp1, Smyd1, Sox1, Sox17, Sp7, Spo11, Spocd1, Src, Sry, Ss18, Stat5b, Stpg4, Syce1, Syce3, Sycp1, Sycp2, Sycp3, Tbx20,
Tbx21, Tbx5, Tbx6, Tdrd9, Tet3, Tex12, Tfeb, Tinf2, Tle5, Twist1, Uba52, Ubb, Ubc, Ube2d1, Wee1, Zfp809

Genes annotated directly: is active in, IBA | located in, ISO (37):
- Alkbh3 (alkB homolog 3, alpha-ketoglutarate-dependent dioxygenase)
- Bub3 (BUB3 mitotic checkpoint protein)
- Cenpw (centromere protein W)
- Esrp1 (epithelial splicing regulatory protein 1)
- Hnrnpab (heterogeneous nuclear ribonucleoprotein A/B)
- Hnrnpd (heterogeneous nuclear ribonucleoprotein D)
- Hnrnpdl (heterogeneous nuclear ribonucleoprotein D-like)
- Ifi205 (interferon activated gene 205)
- Ifi207 (interferon activated gene 207)
- Ifi211 (interferon activated gene 211)
- Inip (INTS3 and NABP interacting protein)
- Itgb3bp (integrin beta 3 binding protein (beta3-endonexin))
- Mbnl1 (muscleblind like splicing regulator 1)
- Mbnl2 (muscleblind like splicing factor 2)
- Mndal (myeloid nuclear differentiation antigen like)
- Nasp (nuclear autoantigenic sperm protein (histone-binding))
- Oas1a (2'-5' oligoadenylate synthetase 1A)
- Oas1c (2'-5' oligoadenylate synthetase 1C)
- Oas1d (2'-5' oligoadenylate synthetase 1D)
- Oas1e (2'-5' oligoadenylate synthetase 1E)
- Oasl1 (2'-5' oligoadenylate synthetase-like 1)
- Pcbp2 (poly(rC) binding protein 2)
- Prr13 (proline rich 13)
- Rad23a (RAD23 homolog A, nucleotide excision repair protein)
- Rbm12 (RNA binding motif protein 12)
- Rnps1 (RNA binding protein with serine rich domain 1)
- Rps6ka1 (ribosomal protein S6 kinase A1)
- Rps6ka6 (ribosomal protein S6 kinase A6)
- Spin2c (spindlin family, member 2C)
- Sugp1 (SURP and G patch domain containing 1)
- Trim68 (tripartite motif-containing 68)
- Trmt10a (tRNA methyltransferase 10A)
- Trmt10c (tRNA methyltransferase 10C, mitochondrial RNase P subunit)
- Ythdc1 (YTH domain containing 1)
- Zbtb20 (zinc finger and BTB domain containing 20)
- Zbtb49 (zinc finger and BTB domain containing 49)
- Zc3h4 (zinc finger CCCH-type containing 4)

Genes annotated directly: located in, TAS; ISO (95):
- Bhlhe41 (basic helix-loop-helix family, member e41)
- Otx2 (orthodenticle homeobox 2)
- Ash2l (ASH2 like histone lysine methyltransferase complex subunit)
- Per2 (period circadian clock 2)
- Kmt2c (lysine (K)-specific methyltransferase 2C)
- Runx2 (runt related transcription factor 2)
- Tet1 (tet methylcytosine dioxygenase 1)
- Rbfox1 (RNA binding protein, fox-1 homolog (C. elegans) 1)
- Sap18 (Sin3A-associated polypeptide 18)
- Taf1a (TATA-box binding protein associated factor, RNA polymerase I, A)
- Ppara (peroxisome proliferator activated receptor alpha)
- H3c13 (H3 clustered histone 13)
- Sumo2 (small ubiquitin-like modifier 2)
- Ncoa3 (nuclear receptor coactivator 3)
- Tcf7l2 (transcription factor 7 like 2, T cell specific, HMG box)
- Tfdp2 (transcription factor Dp 2)
- Snw1 (SNW domain containing 1)
- Ets1 (Ets proto-oncogene 1, transcription factor)
- Blm (Bloom syndrome, RecQ like helicase)
- Ncor1 (nuclear receptor co-repressor 1)
- Cbx1 (chromobox 1)
- Chd2 (chromodomain helicase DNA binding protein 2)
- Mef2d (myocyte enhancer factor 2D)
- Polr2c (polymerase (RNA) II (DNA directed) polypeptide C)
- Mlx (MAX-like protein X)
- Med14 (mediator complex subunit 14)
- Runx1 (runt related transcription factor 1)
- Rnf111 (ring finger protein 111)
- Prdm16 (PR domain containing 16)
- Npas2 (neuronal PAS domain protein 2)
- Stat3 (signal transducer and activator of transcription 3)
- Cables1 (CDK5 and Abl enzyme substrate 1)
- Pot1a (protection of telomeres 1A)
- H3c1 (H3 clustered histone 1)
- Phlda1 (pleckstrin homology like domain, family A, member 1)
- Rbfox3 (RNA binding protein, fox-1 homolog (C. elegans) 3)
- Camk4 (calcium/calmodulin-dependent protein kinase IV)
- Atr (ataxia telangiectasia and Rad3 related)
- Mef2c (myocyte enhancer factor 2C)
- Prm1 (protamine 1)
- Creb3l4 (cAMP responsive element binding protein 3-like 4)
- Tbl1x (transducin beta like 1 X-linked)
- Hoxd11 (homeobox D11)
- Dnmt3b (DNA methyltransferase 3B)
- Ajuba (ajuba LIM protein)
- Nfatc1 (nuclear factor of activated T cells, cytoplasmic, calcineurin dependent 1)
- Scmh1 (Scm polycomb group homolog 1)
- Sumo1 (small ubiquitin-like modifier 1)
- H4c1 (H4 clustered histone 1)
- Dxo (decapping exoribonuclease)
- Tfe3 (transcription factor E3)
- Terf2ip (telomeric repeat binding factor 2, interacting protein)
- Twist2 (twist basic helix-loop-helix transcription factor 2)
- Gli3 (GLI-Kruppel family member GLI3)
- Pparg (peroxisome proliferator activated receptor gamma)
- Bmal1 (basic helix-loop-helix ARNT like 1)
- Zic2 (zinc finger protein of the cerebellum 2)
- Dppa2 (developmental pluripotency associated 2)
- Tcf7 (transcription factor 7, T cell specific)
- Hoxa2 (homeobox A2)
- Eya1 (EYA transcriptional coactivator and phosphatase 1)
- Mixl1 (Mix paired-like homeobox)
- Crebbp (CREB binding protein)
- Lhx1 (LIM homeobox protein 1)
- Creb3l1 (cAMP responsive element binding protein 3-like 1)
- Aurka (aurora kinase A)
- Pax2 (paired box 2)
- Foxa2 (forkhead box A2)
- Ehmt1 (euchromatic histone methyltransferase 1)
- Stat4 (signal transducer and activator of transcription 4)
- Ncor2 (nuclear receptor co-repressor 2)
- Phc2 (polyhomeotic 2)
- Pcgf2 (polycomb group ring finger 2)
- Piwil4 (piwi-like RNA-mediated gene silencing 4)
- Phf10 (PHD finger protein 10)
- Csnk1d (casein kinase 1, delta)
- Ncoa6 (nuclear receptor coactivator 6)
- Pou2f1 (POU domain, class 2, transcription factor 1)
- Cbx3 (chromobox 3)
- Smarca2 (SWI/SNF related BAF chromatin remodeling complex subunit ATPase 2)
- Ncoa1 (nuclear receptor coactivator 1)
- Zeb2 (zinc finger E-box binding homeobox 2)
- Stat1 (signal transducer and activator of transcription 1)
- Cul1 (cullin 1)
- Tcf3 (transcription factor 3)
- Tfdp1 (transcription factor Dp 1)
- Hdac2 (histone deacetylase 2)
- Taf1b (TATA-box binding protein associated factor, RNA polymerase I, B)
- Med25 (mediator complex subunit 25)
- Klf4 (Kruppel-like transcription factor 4 (gut))
- Ikzf1 (IKAROS family zinc finger 1)
- Egr2 (early growth response 2)
- Stag2 (STAG2 cohesin complex component)
- Mecp2 (methyl CpG binding protein 2)
- Nrf1 (nuclear respiratory factor 1)

Genes annotated directly: located in, ISO; IEA (8):
- Enc1 (ectodermal-neural cortex 1)
- Mre11a (MRE11A homolog A, double strand break repair nuclease)
- Dkc1 (dyskeratosis congenita 1, dyskerin)
- Adarb1 (adenosine deaminase, RNA-specific, B1)
- Xpc (xeroderma pigmentosum, complementation group C)
- Rps15 (ribosomal protein S15)
- Mustn1 (musculoskeletal, embryonic nuclear protein 1)
- Rnf4 (ring finger protein 4)

Genes annotated directly: is active in, IBA (59):
- 5730507C01Rik (RIKEN cDNA 5730507C01 gene)
- Bcl6b (B cell CLL/lymphoma 6, member B)
- Dtx3 (deltex 3, E3 ubiquitin ligase)
- Dtx4 (deltex 4, E3 ubiquitin ligase)
- Eid2b (EP300 interacting inhibitor of differentiation 2B)
- Gm17067 (predicted gene 17067)
- Gm20815 (predicted gene, 20815)
- Gm20821 (predicted gene, 20821)
- Gm20825 (predicted gene, 20825)
- Gm20830 (predicted gene, 20830)
- Gm20834 (predicted gene, 20834)
- Gm20873 (predicted gene, 20873)
- Gm20914 (predicted gene, 20914)
- Gm20918 (predicted gene, 20918)
- Gm21118 (predicted gene, 21118)
- Gm21310 (predicted gene, 21310)
- Gm21719 (predicted gene, 21719)
- Gm21721
- Gm21778 (predicted gene, 21778)
- Gm21812 (predicted gene, 21812)
- Gm21854 (predicted gene, 21854)
- Gm21874
- Gm28171 (predicted gene 28171)
- Gm29049
- Gpatch11 (G patch domain containing 11)
- Grap (GRB2-related adaptor protein)
- Grb2 (growth factor receptor bound protein 2)
- Grsf1 (G-rich RNA sequence binding factor 1)
- Ifi203 (interferon activated gene 203)
- Ifi206 (interferon activated gene 206)
- Ifi208 (interferon activated gene 208)
- Ifi209 (interferon activated gene 209)
- Ifi213 (interferon activated gene 213)
- Ifi214 (interferon activated gene 214)
- Lrrc78 (leucine rich repeat containing 78)
- Npm3 (nucleoplasmin 3)
- Oas2 (2'-5' oligoadenylate synthetase 2)
- Oasl2 (2'-5' oligoadenylate synthetase-like 2)
- Ppp4r3c1 (protein phosphatase 4 regulatory subunit 3C1)
- Ppp4r3c2 (protein phosphatase 4 regulatory subunit 3C2)
- Psme1 (proteasome (prosome, macropain) activator subunit 1 (PA28 alpha))
- Psme2 (proteasome (prosome, macropain) activator subunit 2 (PA28 beta))
- Rbm12b1 (RNA binding motif protein 12 B1)
- Rbm12b2 (RNA binding motif protein 12 B2)
- Rps6kb2 (ribosomal protein S6 kinase B2)
- Sla (src-like adaptor)
- Spin2d (spindlin family, member 2D)
- Spin2e (spindlin family, member 2E)
- Spin2g (spindlin family, member 2G)
- Spin4 (spindlin family, member 4)
- Ssty1 (spermiogenesis specific transcript on the Y 1)
- Trim56 (tripartite motif-containing 56)
- Trmt10b (tRNA methyltransferase 10B)
- Zbtb24 (zinc finger and BTB domain containing 24)
- Zbtb32 (zinc finger and BTB domain containing 32)
- Zbtb45 (zinc finger and BTB domain containing 45)
- Zc3h6 (zinc finger CCCH type containing 6)
- Zfp1006 (zinc finger protein 1006)
- Zfp3 (zinc finger protein 3)

Genes annotated directly: is active in, IBA | located in, TAS; IEA; ISO (10):
Hoxb4 Hoxc4 Hoxd4 Maml1 Mta2 Pias2 Rps6ka2 Rps6ka3 Taf1d Tasor

Genes annotated directly: is active in, IBA | located in, ISS; IEA; ISO (6):
Hnrnph2 Oard1 Pml Shq1 Zbtb1 Zmiz1

Genes annotated directly: located in, ISS; IEA; ISO (62):
- Abcf1 (ATP-binding cassette, sub-family F member 1)
- Ak6 (adenylate kinase 6)
- Apex1 (apurinic/apyrimidinic endonuclease 1)
- Atxn1 (ataxin 1)
- Bclaf1 (BCL2-associated transcription factor 1)
- Bud23 (BUD23, rRNA methyltransferase and ribosome maturation factor)
- Cdc14b (CDC14 cell division cycle 14B)
- Chd6 (chromodomain helicase DNA binding protein 6)
- Cops9 (COP9 signalosome subunit 9)
- Cpsf6 (cleavage and polyadenylation specific factor 6)
- Ddx21 (DExD box helicase 21)
- Ddx55 (DEAD box helicase 55)
- Dhx9 (DExH-box helicase 9)
- Dis3 (DIS3 homolog, exosome endoribonuclease and 3'-5' exoribonuclease)
- Elavl1 (ELAV like RNA binding protein 1)
- Exosc9 (exosome component 9)
- Fam76a (family with sequence similarity 76, member A)
- Fmr1 (fragile X messenger ribonucleoprotein 1)
- Fyttd1 (forty-two-three domain containing 1)
- Gemin7 (gem nuclear organelle associated protein 7)
- Hinfp (histone H4 transcription factor)
- Hnrnpl (heterogeneous nuclear ribonucleoprotein L)
- Hsf1 (heat shock factor 1)
- Iffo1 (intermediate filament family orphan 1)
- Ik (IK cytokine)
- Kat7 (K(lysine) acetyltransferase 7)
- Kif20b (kinesin family member 20B)
- L3mbtl1 (L3MBTL1 histone methyl-lysine binding protein)
- Maea (macrophage erythroblast attacher)
- Mau2 (MAU2 sister chromatid cohesion factor)
- Mrnip (MRN complex interacting protein)
- Ncbp2 (nuclear cap binding protein subunit 2)
- Ndufa13 (NADH:ubiquinone oxidoreductase subunit A13)
- Nop53 (NOP53 ribosome biogenesis factor)
- Npat (nuclear protein in the AT region)
- Nrde2 (nrde-2 necessary for RNA interference, domain containing)
- Numa1 (nuclear mitotic apparatus protein 1)
- Nup98 (nucleoporin 98)
- Nutf2 (nuclear transport factor 2)
- Nvl (nuclear VCP-like)
- Ogg1 (8-oxoguanine DNA-glycosylase 1)
- Pak1 (p21 (RAC1) activated kinase 1)
- Pes1 (pescadillo ribosomal biogenesis factor 1)
- Pola1 (polymerase (DNA directed), alpha 1)
- Polr3h (polymerase (RNA) III (DNA directed) polypeptide H)
- Pum3 (pumilio RNA-binding family member 3)
- Rbm4 (RNA binding motif protein 4)
- Rnf169 (ring finger protein 169)
- Rpl11 (ribosomal protein L11)
- Rtca (RNA 3'-terminal phosphate cyclase)
- Setx (senataxin)
- Srpk2 (serine/arginine-rich protein specific kinase 2)
- Srsf1 (serine and arginine-rich splicing factor 1)
- Tprn (taperin)
- Traip (TRAF-interacting protein)
- Trip12 (thyroid hormone receptor interactor 12)
- Trmt112 (tRNA methyltransferase 11-2)
- Usp28 (ubiquitin specific peptidase 28)
- Virma (vir like m6A methyltransferase associated)
- Wdr12 (WD repeat domain 12)
- Zc3h13 (zinc finger CCCH type containing 13)
- Zpr1 (ZPR1 zinc finger)

Genes annotated directly: is active in, IBA | located in, IEA; ISO (94):
- Aim2 (absent in melanoma 2)
- Akip1 (A kinase interacting protein 1)
- Ankle1 (ankyrin repeat and LEM domain containing 1)
- Ankrd12 (ankyrin repeat domain 12)
- Arglu1 (arginine and glutamate rich 1)
- Ash1l (ASH1 like histone lysine methyltransferase)
- Bcl6 (B cell leukemia/lymphoma 6)
- Ccdc106 (coiled-coil domain containing 106)
- Cenpn (centromere protein N)
- Cep162 (centrosomal protein 162)
- Champ1 (chromosome alignment maintaining phosphoprotein 1)
- Chchd1 (coiled-coil-helix-coiled-coil-helix domain containing 1)
- Cmip (c-Maf inducing protein)
- Dtx1 (deltex 1, E3 ubiquitin ligase)
- Dtx2 (deltex 2, E3 ubiquitin ligase)
- Dtx3l (deltex 3-like, E3 ubiquitin ligase)
- Efcab6 (EF-hand calcium binding domain 6)
- Eid1 (EP300 interacting inhibitor of differentiation 1)
- Eid2 (EP300 interacting inhibitor of differentiation 2)
- Emsy (EMSY, BRCA2-interacting transcriptional repressor)
- Esrp2 (epithelial splicing regulatory protein 2)
- Faap100 (Fanconi anemia core complex associated protein 100)
- Fam124b (family with sequence similarity 124, member B)
- Fanci (Fanconi anemia, complementation group I)
- Grap2 (GRB2-related adaptor protein 2)
- Hexim1 (hexamethylene bis-acetamide inducible 1)
- Hexim2 (hexamethylene bis-acetamide inducible 2)
- Hnrnpf (heterogeneous nuclear ribonucleoprotein F)
- Hnrnph1 (heterogeneous nuclear ribonucleoprotein H1)
- Ibtk (inhibitor of Bruton agammaglobulinemia tyrosine kinase)
- Lin9 (lin-9 DREAM MuvB core complex component)
- Lrmda (leucine rich melanocyte differentiation associated)
- Macrod1 (mono-ADP ribosylhydrolase 1)
- Macrod2 (mono-ADP ribosylhydrolase 2)
- Maml2 (mastermind like transcriptional coactivator 2)
- Mbnl3 (muscleblind like splicing factor 3)
- Mgmt (O-6-methylguanine-DNA methyltransferase)
- Mier1 (MEIR1 treanscription regulator)
- Mier3 (MIER family member 3)
- Mindy1 (MINDY lysine 48 deubiquitinase 1)
- Mindy2 (MINDY lysine 48 deubiquitinase 2)
- Mllt11 (myeloid/lymphoid or mixed-lineage leukemia; translocated to, 11)
- Morc4 (microrchidia 4)
- Myct1 (myc target 1)
- Mynn (myoneurin)
- Ncoa5 (nuclear receptor coactivator 5)
- Nicn1 (nicolin 1)
- Noc2l (NOC2 like nucleolar associated transcriptional repressor)
- Nufip2 (nuclear FMR1 interacting protein 2)
- Oas3 (2'-5' oligoadenylate synthetase 3)
- Ogfod2 (2-oxoglutarate and iron-dependent oxygenase domain containing 2)
- Palb2 (partner and localizer of BRCA2)
- Patz1 (POZ (BTB) and AT hook containing zinc finger 1)
- Pcbd1 (pterin 4 alpha carbinolamine dehydratase/dimerization cofactor of hepatocyte nuclear factor 1 alpha (TCF1) 1)
- Pcbp1 (poly(rC) binding protein 1)
- Pias3 (protein inhibitor of activated STAT 3)
- Pir (pirin)
- Ppm1g (protein phosphatase 1G (formerly 2C), magnesium-dependent, gamma isoform)
- Ppp4r3a (protein phosphatase 4 regulatory subunit 3A)
- Ppp4r3b (protein phosphatase 4 regulatory subunit 3B)
- Prob1 (proline rich basic protein 1)
- Prr14 (proline rich 14)
- Psme3 (proteaseome (prosome, macropain) activator subunit 3 (PA28 gamma, Ki))
- Pwwp2b (PWWP domain containing 2B)
- Rad23b (RAD23 homolog B, nucleotide excision repair protein)
- Rbm48 (RNA binding motif protein 48)
- Rnaseh2b (ribonuclease H2, subunit B)
- Rnh1 (ribonuclease/angiogenin inhibitor 1)
- Rps6ka4 (ribosomal protein S6 kinase A4)
- Rps6ka5 (ribosomal protein S6 kinase A5)
- Rps6kb1 (ribosomal protein S6 kinase B1)
- Saal1 (serum amyloid A-like 1)
- Setbp1 (SET binding protein 1)
- Sh3rf2 (SH3 domain containing ring finger 2)
- Smug1 (single-strand selective monofunctional uracil DNA glycosylase)
- Snrnp48 (small nuclear ribonucleoprotein 48 (U11/U12))
- Spdya (speedy/RINGO cell cycle regulator family, member A)
- Spidr (scaffolding protein involved in DNA repair)
- Spin1 (spindlin 1)
- Sugp2 (SURP and G patch domain containing 2)
- Tardbp (TAR DNA binding protein)
- Tasor2 (transcription activation suppressor family member 2)
- Thap11 (THAP domain containing 11)
- Trim45 (tripartite motif-containing 45)
- Zbtb12 (zinc finger and BTB domain containing 12)
- Zbtb14 (zinc finger and BTB domain containing 14)
- Zbtb25 (zinc finger and BTB domain containing 25)
- Zbtb33 (zinc finger and BTB domain containing 33)
- Zbtb35 (zinc finger and BTB domain containing 35)
- Zbtb6 (zinc finger and BTB domain containing 6)
- Zc3h8 (zinc finger CCCH type containing 8)
- Zfp318 (zinc finger protein 318)
- Zfp641 (zinc finger protein 641)
- Zmiz2 (zinc finger, MIZ-type containing 2)

Genes annotated directly: located in, TAS; ISS; IEA; ISO (9):
Myc, Wt1, Rorb, Zcchc8, Rbm7, Sirt6, Lmna, Srpk1, Top2a

Genes annotated directly: located in, TAS; ISO; IEA (6):
Htt Mapk1 Fos Sox2 Smc1a Mapk3

Genes annotated directly: is active in, IBA | located in, TAS; ISO (5):
Mta3, Arid1a, Arid1b, Mta1, Pphln1

Complexes and other annotated entities (6):
- Importin complex, KPNA7 variant: located in, NAS PMID:20818336
- Importin complex, KPNA2 variant: located in, NAS PMID:7627554
- Importin complex, KPNA4 variant: located in, NAS PMID:20818336
- Importin complex, KPNA6 variant: located in, NAS PMID:20818336
- Importin complex, KPNA1 variant: located in, NAS PMID:7892216
- Importin complex, KPNA3 variant: located in, NAS PMID:20818336
